Organism: Drosophila melanogaster
Source: FlyBase gene groups

Members (6):
- Targ1 (Terminal ADP-ribose protein glycohydrolase 1)
- Targ2 (Terminal ADP-ribose protein glycohydrolase 2)
- CG3568 (uncharacterized protein)
- CG2909 (uncharacterized protein)
- Targ3 (Terminal ADP-ribose protein glycohydrolase 3)
- Parg (Poly(ADP-ribose) glycohydrolase)

Gene group: Protein adp-ribosyl hydrolases (ADP-RGH)
Identifier: FBgg0001365
Parent terms: subgroup of N-glycosyl hydrolases (NGH)
